Capra cylindricornis: curated Gene Ontology annotations
Source: UniProt-GOA
Evidence codes: ISS sequence or structural similarity

mitochondrial inner membrane (cellular component, GO:0005743)
- MT-CYB (Cytochrome b): located in, ISS
